POU2F1 35413990 ChIP-Seq Human ARnegCRProstateCancer
Homo sapiens, Enrichr library ChEA 2022

Study: PMID:35413990
Set type: target genes near binding peaks of a transcription factor in ChIP experiments
Resource: https://maayanlab.cloud/chea3/

Genes (418):
ABCC3, ACOT12, ACSL3, ACYP1, ADAMTS15, ADCK5, ADGRB2, AHCY, AIM2, AMOTL2, ANAPC5, ANK1, ANO6, ANXA11, AP4B1, APLP2, AR, ARFGEF1, ARHGAP45, ARID3B, ARPC5, ARSL, ART4, ASB1, ASB3,
ATP1B3, ATP8B4, ATRNL1, BAHCC1, BAZ2A, BLCAP, BOD1L2, CA5B, CAPN8, CBFA2T2, CCDC102B, CCDC150, CCNB2, CCPG1, CD46, CD8A, CDKAL1, CENPA, CERKL, CES5A, CGGBP1, CHN2, CHODL, CHRNB4, CIT,
CLEC4E, CLIP1, CLSTN2, CNOT12, CNTN1, COBL, COL14A1, COL21A1, COL6A5, COLQ, COPS5, COXFA4L2, CPD, CRISPLD1, CRYZL1, CSMD3, CSN3, CSTF3, CTHRC1, CTNNB1, CYLD, CYP7B1, DAGLB, DBNL, DDAH1,
DEFB125, DHX37, DLX1, DMD, DOCK4, DPY19L3, DST, DYDC2, DZANK1, ECM2, EFCAB3, EIF3H, EIF4E3, EIF4G3, ELF3, ELL, ENPP3, EPB41L5, EPHA7, ERAP2, ERCC2, ERG, ERMAP, ESRP1, ESRRG,
EXOSC4, EXPH5, FAAH, FABP5, FAM110B, FAM117A, FAM135A, FAM13C, FAM219A, FANCM, FBRSL1, FBXL5, FBXO11, FBXO22, FBXO31, FBXW11, FHAD1, FICD, FKBP15, FKBP5, FMR1, FOXA1, FOXO3, FRAT2, FRK,
FRMPD1, FSTL4, GALK2, GALNT2, GALT, GAPVD1, GDA, GGACT, GGH, GLYATL1, GNS, GOLGA4, GOLM1, GON4L, GPBP1L1, GPR149, GRIP2, GSN, GSTA4, GTSE1, H1-8, H2AC15, H2BC4, H2BC5, H3C12,
HBB, HDAC4, HDAC7, HHLA2, HIF1AN, HJV, HLA-DQB1, HPCA, HSPB3, IFNAR2, IFT122, IL10, IL11RA, IL17RE, IL1RN, IMPA1, INSC, INTS6L, ITGA7, ITGAL, ITK, ITPRIP, IYD, KATNA1, KCNJ15,
KCNK1, KCTD3, KDM2A, KDM4C, KHDRBS3, KIAA1671, KIF17, KIF25, KIFAP3, KSR1, LAIR2, LAMB3, LBR, LDHA, LECT2, LENG9, LGALS14, LGALS7B, LINGO2, LMO4, LMO7, LONRF1, LRRC37B, LRRIQ1, LRRK1,
LY96, LYSMD2, LZTFL1, MAP4K4, MARCHF4, MAST4, MBNL1, MED16, MICU3, MID1, MMP24OS, MORN4, MREG, MROH5, MSL2, MTERF3, MUC13, MYC, MYD88, MYL1, MYL2, MYO3B, MYSM1, NAA50, NADSYN1,
NAP1L1, NAV1, NCALD, NCKAP1L, NCOR2, NCR2, NDRG1, NEMP2, NEU4, NME1-NME2, NPHP4, NPVF, NRG1, NSL1, NT5C2, NUDT7, OC90, ODF1, OPA3, OR10G9, OR2B11, OR2H1, OR52B4, OR6C74, OR8B2,
OR8B8, OSBP, OSGIN2, OXR1, P3H4, PANK3, PANK4, PAX6, PCDHGA6, PCYOX1L, PDE1C, PGK2, PHOSPHO1, PHYHIP, PIK3R2, PIK3R3, PLA2R1, PLB1, PLEC, PLEKHG1, PLEKHG2, PLK1, PLXNC1, PNISR, POM121L2,
POPDC2, POU5F1, PPDPFL, PPP1R18, PPP2R3A, PQBP1, PRG2, PRKACB, PRKAG2, PRR15L, PRRC2A, PSIP1, PTCH1, PTK2, PTPRD, PUS7, RANBP17, RARA, RASGRP3, RBP1, RDH13, REC114, RGMA, RGR, RGS22,
RHOBTB1, RIMBP2, RIMS2, RNF139, RNF169, RNF24, RPL31, RPRD1B, RRAS2, RRM2B, RTP2, RUNDC3B, S100B, SACK1H, SART3, SAT1, SEC22A, SEC61A1, SEMA3C, SEMG2, SERPINE2, SGK1, SHISAL1, SINHCAF, SLC16A10,
SLC1A5, SLC22A14, SLC26A7, SLC39A4, SLC4A10, SLC5A11, SLC6A20, SLC6A5, SLMAP, SMARCB1, SNIP1, SNX31, SOX14, SPAG17, SPAG9, SPMIP11, SPPL2B, SPRED2, SSBP4, ST3GAL1, ST6GALNAC6, ST7, STAM2, STAT3, SUPT6H,
SYNE1, SYT9, TAB2, TAPBP, TARDBP, TBC1D10B, TBC1D3, TCF12, TERF1, TET2, TMCC1, TMEM167B, TMEM174, TMEM9, TMEM94, TNP2, TNS1, TPBG, TRERF1, TREX1, TRIB1, TRIM32, TRIM6, TRIM71, TSC22D2,
TSFM, TSKU, TSLIG3B, TTC39A, TTC39B, TTI2, TTN, TUT1, UBA1, UBE3A, UBR4, UQCC3, UQCRC2, VCAM1, VWA2, VWA3B, WDR49, WDR5B, WFDC13, WIPF2, WLS, XDH, YIF1B, YWHAZ, ZBTB4,
ZCWPW1, ZFAND6, ZFPM2, ZHX3, ZNF12, ZNF282, ZNF320, ZNF324, ZNF335, ZNF33B, ZNF428, ZNF512, ZNF569, ZNF711, ZNF785, ZRANB1, ZSCAN31, ZSCAN5A
